PCNX4 (Homo sapiens): relations recorded in MSigDB transcription factor motif sets

PCNX4 has its expression controlled by POU3F2; TEAD1.